Organism: Rattus norvegicus
Source: miEAA, GO Annotations indirect mature

microRNAs (4):
rno-miR-1-3p rno-miR-133a-5p rno-miR-27a-3p rno-miR-23a-3p

microRNA set: contractile fiber (GO:0043292)
